Phenotype: respiratory chain complex IV
Species: Drosophila melanogaster
Database: FlyBase phenotype annotations (phenotypic class, or the anatomical structure affected)

Genes whose perturbation gives this phenotype (1):
- mt:CoI (mitochondrial Cytochrome c oxidase subunit I): mt:CoI<T300I> (decreased number, pupal stage) PMID:38242869
